Organism: Homo sapiens
Source: DSigDB
Evidence: PubChem bioassay activity

Targets (1):
- YES1 (YES proto-oncogene 1, Src family tyrosine kinase): Potency 0.0434 uM

Compound: MK-1775
